Organism: Bos taurus
Source: Gene Ontology annotations
Aspect: molecular function
Evidence codes: IBA biological aspect of ancestor; IEA electronic annotation; IPI physical interaction

Genes annotated directly (4):
- RCAN3 (RCAN family member 3): enables, IEA
- TNNC1: enables, IPI with TNNI3 PMID:2933134; IBA
- TNNT2: enables, IBA
- TNNT3: enables, IBA

GO term: troponin I binding
Binding to troponin I, the inhibitory subunit of the troponin complex.
Identifier: GO:0031013
Parent terms: is a cytoskeletal protein binding
